GO term: positive regulation of extrinsic apoptotic signaling pathway in absence of ligand
Species: Macaca mulatta
Database: Gene Ontology annotations
Description: Any process that activates or increases the frequency, rate or extent of extrinsic apoptotic signaling pathway in absence of ligand.
Identifier: GO:2001241
Synonyms: positive regulation of extrinsic apoptotic signalling pathway in absence of ligand
Parent terms: is a positive regulation of extrinsic apoptotic signaling pathway; is a regulation of extrinsic apoptotic signaling pathway in absence of ligand
Regulates: positively regulates extrinsic apoptotic signaling pathway in absence of ligand
Aspect: biological process
Evidence codes: IEA electronic annotation

Genes annotated directly (3):
- PPP2R1B (protein phosphatase 2 scaffold subunit Abeta): involved in, IEA
- HTRA2 (HtrA serine peptidase 2): involved in, IEA
- INHBA (inhibin subunit beta A): involved in, IEA
